# FOXG1 (forkhead box G1)

Organism: Homo sapiens
Source: ChEA3 tissue library, prostate
Content: genes co-expressed with the factor in samples of this tissue

Co-expressed genes (300):
BTF3P7, SUCLA2P3, TUBB4BP7, RPL29P24, HSPA8P14, RP11-215P8.1, ATP5MC2P1, RP11-204K16.1, RANP4, RP11-343B5.1, HNRNPA3P2, PGAM1P2, HNRNPA1P43, RP4-570O12.2, CTD-2620I22.2, TUBB8P6, RPL7AP38, RPL36AP6, DYNLL1P3, HINT1P2, RP11-759L5.2, TUBB8P9, AC099535.4, RP11-543B16.2, NUCLEOLINP2,
NPM1P37, ATP5F1AP7, UBBP1, CDV3P1, RP13-75G22.1, RPS8P3, CBX3P5, RPL34P33, MRPL2P1, RP11-164H5.1, SNRPCP8, BTF3P9, RPLP1P11, CTD-2122P11.1, VDAC1P2, PEBP1P2, RP11-286H14.4, GNAI2P1, ACTR3P3, RP11-356M20.1, SLC25A5P8, RP11-829H16.2, PSAT1P2, RP6-29D12.3, AC092569.2,
RP11-305L7.5, TARDBPP1, SNRPGP8, AC108039.1, AC017079.3, EEF1A1P12, RPL4P4, RANP6, RP3-406A7.1, NPM1P49, RP11-467N20.7, ACTG1P21, CCT5P2, SNRPCP15, ANP32BP1, EIF4A1P6, ALDOAP2, RPL30P14, RPL4P3, PA2G4P2, RP11-388B24.4, PFN1P11, COX6CP16, AC068137.13, CTA-714B7.4,
RP3-486I3.4, VDAC3P1, CTD-2061E19.1, HNRNPCP10, PGK1P2, AC079305.5, EEF1A1P15, EZH2P1, RPS4XP21, RPLP0P11, RP11-429H5.1, BLOC1S2P1, PAICSP2, RP11-369G6.2, RPS7P6, RPS19P1, NUTF2P7, RP11-567G24.1, HMGA1P6, HNRNPH1P2, BZW1P1, RP11-307I14.2, CHCHD3P1, TUBAP2, API5P1,
AHCYP2, SEPTIN7P8, AC114755.4, RPSAP28, RP11-795H16.2, CTD-2533K21.1, RPS4XP6, RP11-481K9.4, RPSAP31, UBBP3, HNRNPA1P18, RAD23BP2, TBCAP1, RP5-837J1.1, RP1-146I3.1, HNRNPA1P74, ATP5PBP7, EEF1A1P10, RP11-347C18.1, AC006445.6, RPLP0P6, CAP1P2, PMPCAP1, VDAC1P11, PHB1P10,
MTHFD2P5, RANP5, NPM1P8, SLC25A5P5, RPS15AP25, CFL1P4, RPS23P7, CCT4P1, PKMP2, RP11-166J22.1, RP11-446E9.1, NPM1P52, RP11-137N23.1, ATP5F1BP1, CTD-2538A21.1, EIF3EP1, RP11-92C4.4, HSPD1P7, COX5BP1, ABCF2P1, CLIC1P1, NPM1P43, EIF2S2P3, AHCYP7, RPS17P2,
COX6CP10, RP11-214N15.5, DPP3P1, UBBP4, RP11-389O22.4, RPL21P6, CTB-85P21.1, RP11-815J4.5, CTC-448F2.3, PABPC1P10, EEF1A1P27, RPL19P14, RBMXP1, CSNK1A1L, HSPE1P9, HSPD1P2, HNRNPA1P13, HNRNPH1P3, CTD-2643K12.1, AK4P6, RP1-182O16.1, RPS15AP9, RPL7P5, RP11-490K7.1, EIF4A1P10,
RPL5P29, AC005795.1, RP11-467L13.4, FSCN1P1, SDC4P, AC006026.9, AC009413.2, RPS4XP17, PTP4A1P2, RPL17P51, RP11-440K22.1, RP11-126D17.1, HSP90AB3P, HNRNPA3P16, ISCA2P1, AC004920.2, AC010132.11, CYCSP27, RP11-396C23.3, RP11-447H19.1, EEF1B2P2, CLUHP6, EEF1A1P38, RP11-313E4.1, RP5-836E8.1,
RIOK3P1, PPIL1P1, HSP90AB6P, RP11-574M7.2, RP11-361A23.3, RPS3AP22, RP3-510O8.3, HSPD1P8, PA2G4P1, RP11-364L4.1, RP11-28P17.3, RP11-430C1.2, EIF4EP5, NPM1P50, RPSAP23, KRT8P5, PRPF38AP1, AC009502.1, RANP3, AF131215.1, RPL18P13, CYCSP48, TECRP2, AC009263.2, SAR1AP1,
TOMM20P2, CDK5P1, RP11-365O16.1, OLA1P1, SHC1P1, ANP32BP3, CTC-398G3.2, TCP1P1, RP11-344L21.1, VDAC2P2, FCF1P6, ALDH7A1P3, RP11-177C12.4, RP11-417L14.1, ATP6V1E1P1, CCT5P1, RP11-325P15.2, RP11-136G2.1, HNRNPKP1, NECAP1P1, NIFKP6, RP11-51O6.1, RPL17P20, FAM8A3P, DPH3P1,
HMGB1P12, RPSAP11, RP5-1158E12.2, SUCLG2P2, GAPDHP29, RP11-672L10.5, RP11-958J22.2, RPSAP25, AC006028.11, AC079753.5, CYCSP42, RPS4XP10, TUBB8P8, B3GNT2P1, EEF1A1P16, RP11-334L9.1, EIF5P1, RP4-775C13.1, AC016712.2, EEF1A1P17, RP11-543E8.2, ASS1P6, RP11-18B16.1, KB-1205A7.1, RP11-109P14.8,
ACTBP11, RP11-804H8.5, XTBD1P1, MTND5P10, HSPA1L, PHB1P21, CNN2P10, PRR13P4, MTCO1P24, RP11-538P18.1, RP11-804M7.2, GAPDHP63, ST13P18, FEN1P1, BTF3L4P3, SETP1, EEF1DP5, RP11-549B18.3, SERPINH1P1, RPL7P57, RPS8P6, EIF3LP3, RP11-147K6.2, MAPRE1P1, RP3-339A18.3
